# negative regulation of cholesterol efflux (GO:0090370)

Organism: Mus musculus
Source: miEAA, GO Annotations indirect mature

microRNAs (26):
- mmu-miR-124-3p
- mmu-miR-126a-5p
- mmu-miR-129-5p
- mmu-miR-142a-3p
- mmu-miR-146a-3p
- mmu-miR-146a-5p
- mmu-miR-149-5p
- mmu-miR-17-5p
- mmu-miR-1912-3p
- mmu-miR-19b-3p
- mmu-miR-210-3p
- mmu-miR-3097-3p
- mmu-miR-344d-3p
- mmu-miR-344e-3p
- mmu-miR-3473d
- mmu-miR-410-3p
- mmu-miR-425-5p
- mmu-miR-450b-5p
- mmu-miR-466g
- mmu-miR-509-5p
- mmu-miR-544-5p
- mmu-miR-669a-3-3p
- mmu-miR-669a-3p
- mmu-miR-669o-3p
- mmu-miR-674-5p
- mmu-miR-717
